Organism: Homo sapiens
Source: Harmonizome dataset GeneRIF Biological Term Annotations
Set type: biological term
Association: gene-biological term associations from literature-supported statements describing functions of genes
Measurement: association by literature curation

Genes (17):
- TNFRSF1B (TNF receptor superfamily member 1B)
- TNF (tumor necrosis factor)
- PAX6 (paired box 6)
- TPT1 (tumor protein, translationally-controlled 1)
- CDC42 (cell division cycle 42)
- FCN2 (ficolin 2)
- GAA (alpha glucosidase)
- ASCL1 (achaete-scute family bHLH transcription factor 1)
- MDM2 (MDM2 proto-oncogene)
- P2RX7 (purinergic receptor P2X 7)
- PDGFRB (platelet derived growth factor receptor beta)
- PPIA (peptidylprolyl isomerase A)
- POU1F1 (POU class 1 homeobox 1)
- CYP17A1 (cytochrome P450 family 17 subfamily A member 1)
- MTA1 (metastasis associated 1)
- DEFB1 (defensin beta 1)
- LGALS1 (galectin 1)

Gene set: kind
